Organism: Homo sapiens
Source: Harmonizome dataset COMPARTMENTS Text-mining Protein Localization Evidence Scores 2025
Set type: cellular component
Association: protein-cellular component associations from automated text-mining of biomedical literature
Measurement: association by text-mining

Genes (1000):
FBN1, ERLN, FBN2, MFAP2, LTBP1, FBLN5, LTBP3, EFEMP2, FBN3, TGFB1, FN1, MFAP5, LTBP4, DCN, ADAMTS10, ADAMTS17, LOXL1, BGN, ADAMTSL2, ADAMTSL4, LOX, FBLN2, HSPG2, FBLN1, VCAN,
COL6A1, EGF, COL6A3, COL3A1, MFAP4, COL1A1, TGFB2, COL6A2, COL1A2, EFEMP1, TGFBR2, ACAN, FMOD, COL5A1, MMP2, FYRD1, LUM, TGFBR1, MMP9, TGFB3, VTN, SMAD2, POSTN, EMILIN1, MMP1,
MFAP3, CCN2, ADAMTS6, THBS1, THSD4, COL5A2, TIMP1, SMAD3, COL4A1, MFAP1, NID1, SPARC, MMP3, BMP1, FURIN, ADAMTSL5, ADAMTS4, ACTA2, TIMP3, VWF, LOXL3, COL12A1, ADAMTS2, MYH11, COL11A1,
HMCN1, COL4A2, CXXC1, OGN, AGXT, ADAMTSL1, TIMP2, BMP7, CD44, MMP14, DPT, COL2A1, COL18A1, TGFBI, FBF1, SLC2A10, MYOC, SMAD4, MYH14, BMP2, AGTR1, COL6A6, MMP13, FGF7, COL15A1,
PRELP, IL6, ECM1, COL6A5, AGRN, COMP, GDF5, ADAMTS19, BMP4, THBS2, MMP8, FGF10, FGF18, ADAMTS9, TNXB, SERPINE1, IL1B, COL14A1, TAGLN, NID2, FGF9, ADAMTS5, TNF, FGF8, KERA,
FGF4, TSSK1B, FGF17, FGF3, FGF6, TGFBR3, FGF5, FGF16, SERPINH1, ADAMTS3, FGF20, FGF22, ADAMTS8, ADAMTSL3, LOXL4, CTNNB1, COL8A1, HAS2, MMP7, SMAD7, ADAMTS20, TGM2, AKT1, GAPDH, THBS4,
PLPPR2, IGF1, PLOD1, ITGB1, DDR2, CILP, LAMC1, TIMP4, OPTC, BMP10, SMAD6, GLB1, SDC4, COL26A1, PECAM1, COL16A1, ADAMTS7, FLNA, MYLK, HAPLN1, PAPLN, CCL2, PIK3CG, MEOX2, IL1A,
PIK3CA, SDC1, COL4A3, RUNX2, CLSTN1, MSTN, MGP, PIK3CB, COL5A3, PXDNL, COL4A5, ITGA5, MYOCD, MAPK3, LAMA2, EDN1, PCOLCE, PLG, INS, RHOA, ASPN, BGLAP, VCAM1, MMRN2, ALG11,
APOE, MMP16, SMTN, NPNT, GDF2, CTSS, CXCL12, NOTCH1, TLN1, ADAMTS16, LAMB1, TNMD, ADAMTS18, FZR1, VCL, FOXE3, ITGAV, JAG1, ACE, CXCL8, FGF13, MMP10, KDR, FREM1, COL7A1,
POGLUT2, TLN2, CHAD, COL9A2, CDH17, MMP15, LAMA1, PDGFRB, ELANE, PTK2, ADAMTS15, IL10, CDH5, PLOD2, IFNG, TP53, FLG, ADAMTS1, JUN, LRRC32, LYVE1, COL9A1, COL8A2, CHRD, CLU,
CCN3, FLG2, P4HA2, COL10A1, VEGFC, PPP3CA, HMCN2, TLL1, SOX9, CILP2, ADAM12, PDPN, DDR1, ADAMTS12, FRAS1, COL9A3, COL27A1, DDX18, A2M, BMP5, COBL, CD4, POGLUT3, ITGA2, KCTD11,
FST, NOTCH3, RECK, PRKG1, ENG, ILK, SPRY1, GFM1, HIF1A, PTPRC, EGFR, IL4, MYB, SRC, SERPINA1, IBSP, HPX, PDGFRA, CYP1B1, DMTF1, ICAM1, MMP24, LAMA5, ADAMTS14, DMD,
CHIA, P4HA1, CDH2, MMP23B, BCAN, PDGFA, CD8A, CHIT1, PLAU, SPOCK1, S100A4, SNAI1, EMILIN3, LAMA4, GREM1, CD34, CDH11, LAMB3, PXYLP1, GREM2, TGFA, MMP11, COL11A2, MMRN1, TGM1,
IL17F, MKX, MATN1, SRF, LBX1, THY1, STAT3, MTOR, GJA1, TNFRSF11B, SMAD9, OMD, CD68, TSR1, IL13, CTSK, HAS3, GPC1, MMP19, HBEGF, GDF6, BMPR2, CTRB2, CNN1, EMID1,
NANOS3, NFKB1, APCS, CTRB1, COCH, PDGFB, PTEN, FSTL1, KLF4, PXDN, COL17A1, ITGA1, CCL21, GDF7, C1S, SP7, TNFSF11, ZNF740, FREM2, B3GLCT, VWA5B1, HMMR, TLR4, CXCR4, MYC,
CAV1, SERPINF1, PLOD3, NRROS, THBS3, SFRP2, NOG, SHH, LAMC2, GATA4, TEK, LOC102724560, MEGF6, ANGPTL7, WNT5A, UGP2, PPARG, RIN2, SPON1, MMP28, ITGA6, ANXA2, MAT2A, CALM3, SRGN,
FLNC, SDC2, YBX1, ACVRL1, CDKN2A, AMH, TCF21, FBL, FBLN7, ANGPT2, FGF1, ITGB6, TAGLN2, CXCL1, WDR36, SDC3, COL4A6, ABCC6, BMP6, ITGB3, GDF11, FNDC1, EGFL7, COL21A1, FKBP14,
LGALS3, MSX2, DAG1, GP6, VEGFD, FOS, FLT4, CASP3, CCN4, IGF2, NGF, IL11, FGFR3, PDGFC, LEP, DKK1, IGFBP3, PAEP, FLT1, COL13A1, CTSA, ADAMTS13, TYR, NOTCH2, IVL,
ITGA3, SELE, CDC42, ADAM17, BMPR1B, COL4A4, HSPA4, C1D, TBL1X, BMPER, BCL2, EDNRA, ACVR1, VEGFB, ITGA9, IGFBP5, FGFR1, ZEB1, TAGLN3, IGF1R, LOXL2, SFRP1, DLL4, CALML3, CXCL14,
CHSY1, TWIST1, ITGB4, ACVR2A, ADIPOQ, ANGPT1, ACVR1B, CALML5, CHI3L1, COL28A1, SGCG, POFUT2, P3H2, CCL5, CALML6, PITX2, CALML4, IL33, IL2, ITGA8, BNC2, DLL1, FGFR2, AHSG, IHH,
POFUT1, SMAD5, WNT3A, PLEC, SLIT2, ESR1, PRDM5, CRTAP, KRT14, PDGFD, RBPMS2, JAG2, GLI1, YAP1, TJP1, FOXC2, NT5E, MFAP3L, CSPG4, CST3, BAMBI, PCNA, LDLR, PI3, VIM,
CNMD, LAIR1, SIRT1, TOR4A, MRTFA, FIBCD1, FOXC1, FLNB, PTGS2, EDA, TLR2, TTR, WNT2, EGR1, ZFYVE9, CSF2, EMILIN2, ITGA11, CNTN6, PLAT, SOX2, TNFAIP6, CTSG, AMY2A, ITGA4,
LRBA, GATA5, BMP3, ISOC1, DLK1, ITGB5, SLPI, CD274, CCR7, PTHLH, PHF12, HAND2, TBX5, CHAMP1, ITGAM, NOTCH4, GALP, ID1, NOX4, FGG, ITGA10, SPON2, PHACTR1, PAX1, ITGA7,
SFRP4, OLR1, POU5F1, EFNB2, SMURF2, ERBB2, PIK3C3, IGFBP7, COL23A1, SMOC1, COL24A1, ACVR2B, P3H1, MYH6, CTSB, SCARB1, SNAI2, ATP6V0A2, AMY2B, AMY1B, MATN2, ALPL, MAP2K1, PROX1, DPP4,
MMP17, CNTN1, HSP90AA1, CTSD, HSP90AB1, HEY1, SPOCK3, LMNA, PAX6, ULK4, NPPA, DICER1, SMOC2, MMP26, FOXP3, ADAM28, SCX, PF4, MASP1, WNT1, HABP2, ITGB8, TPM1, DROSHA, MYOD1,
KRT5, VPS72, MAPK8, MRC2, CCBE1, MYH7, TGFB1I1, OSCAR, TNN, RIPK2, ADGRE2, ADGRG6, AEBP1, ROBO4, CCND1, FSTL3, EEIG1, TPPP3, ITGBL1, WT1, TXN2, DSC3, MATN3, BSG, CSRP1,
COL22A1, CXCL5, REEP5, FKBP10, KRT10, ZNF469, NCAN, MRC1, CXCL11, COMT, MAF, TFDP3, PCOLCE2, POGLUT1, CCL19, ITGB2, KRT1, SPATA9, SLTM, KIT, SCARB2, DLL3, GGPS1, HSPB6, F9,
GDF15, MXRA5, GJA5, CCR2, CCL3, RBPJ, SELENOP, TNS1, GPC3, ADAM19, SERPINB1, CD248, CD55, NES, NRP1, CLEC7A, TLCD5, KRT19, DNER, NR2F2, HSPB3, STC2, TINAG, B2M, NRP2,
EOGT, FGB, ANKRD18B, EGR2, ANGPTL4, MYL9, GDF10, PIEZO1, C1R, ACTG2, IL7, BMP15, FCN2, GLMN, MYL2, APOD, DNAH8, CD36, ANXA5, ARMS2, MAP3K7, NTN4, SULF1, LAMC3, ACTA1,
PLIN1, F3, LRAT, CHST14, IL22, CALR, NANOG, PDCD4, SHC1, GSK3B, ALDH1A2, P4HB, ACVR1C, HAPLN3, MEPE, SEMA3A, FCN3, CFL2, KITLG, GDF9, ETS1, LRP5, GORAB, APP, FNDC7,
ERVFRD-1, DKK3, IL5, TSR3, FABP4, ACTN1, CMA1, HAPLN2, CDPF1, GPX3, IL18, SOST, AGTR2, SRRT, PRSS23, ALDH18A1, PARVB, SCUBE1, EXT1, PGK1, HPRT1, MSX1, SMURF1, KRTAP6-2, SLC48A1,
WNT4, GPR148, ROCK1, DKK2, CD163, COL25A1, LEFTY2, KCNJ2, PI16, C3, PSMD5, ERV3-1, TRPV4, TFPI2, DSG2, PLAUR, DST, CXCL10, BAX, CD74, MTHFR, LEFTY1, ANXA1, PCDHGA12, BARX1,
ADGRE5, FGFR4, PKM, THBD, MIA3, CXCL2, NRAS, CLDN5, PGF, KRT17, PGM3, WNT7A, ERVW-1, GRB2, TCF23, SKIL, PTRH2, TGM3, BMPR1A, KRT25, KCNA5, CA8, CFB, ERICH6B, CLEC14A,
IGBP1, ADAM15, UGDH, AQP3, CTHRC1, PPIB, UTRN, ID3, CTSL, CFDP1, KLF2, HMOX1, CES1, INSR, OR4M1, HLA-DRB1, NPPB, CCND2, ADCY10, SOX17, MYH10, TGFBR3L, SLC25A29, TPM2, STAT1,
MDK, SERPINA3, POTEF, NALF1, FCN1, GNLY, GDF3, PDGFRL, PKP2, DAND5, ASPH, EPCAM, CYP19A1, EDNRB, SERPIND1, GPX7, MFGE8, KRTAP6-3, SLC27A6, DSPP, INHBA, CCN5, XPO5, SEC23A, SDF4,
PARVG, EPHB4, CLHC1, GFAP, FMO1, KLF5, LGALS1, H3-3B, KNG1, CSF1, ESR2, ZNF705B, GPX6, MRTFB, LIMS1, MMP27, GSN, MCAM, DGCR8, SGCD, SOX18, GPX8, S100A6, FASLG, RYR2,
DENND1A, DAB2IP, HYAL2, CGNL1, LTF, H3C7, GH2, TIE1, EP300, TF, CHRDL1, HAAO, TBX6, SPARCL1, PRSS56, MEF2C, APOA1, HEYL, MUC1, CCL18, MPO, TBX20, P4HA3, PTN, CRISPLD2,
EEF1A1, CHIC2, BDNF, CCDC38, POMC, ALK, TBX4, GPX2, GPX5, ARVCF, B4GALT7, EPHA1, ISLR, MRPS21, TRAF6, SFTPD, SOX5, HNF1A, MAPK1, CCDC80, ZNF644, S100A8, TNNC1, CXCL13, EMCN,
LHCGR, CHST3, CSF1R, ISL1, NREP, CCL20, CCL4, HSPB1, TAC1, IGFBP2, GZMB, H3-7, LIF, ANPEP, CNTNAP5, VWA5A, H3-4, IGFBP6, CKM, SLC45A2, PARVA, ITGA2B, WNT2B, MLEC, S100A7,
EPAS1, ANGPTL2, H3-5, SFTPC, CACNA1A, RARB, KRT16, MED12, CNN2, VWCE, CLK3, NCAM1, LEF1, NFE2L2, ABCA1, IMPG1, RELN, PEBP1, DUOX1, TAS2R30, FBXO2, SOX6, AZIN1, DSE, ECM2

Set: Microfibril
Extracellular matrix components occurring independently or along with elastin. Thought to have force-bearing functions in tendon. In addition to fibrillins, microfibrils may contain other associated proteins. (Gene Ontology, GO_0001527)
Link: http://amigo.geneontology.org/amigo/term/GO:0001527
